# Congenital Heart Defects, Multiple Types, 3

Organism: Rattus norvegicus
Source: Rat Genome Database disease ontology annotations
Evidence codes: ISO sequence orthology

Genes annotated directly (1):
- Chek2 (checkpoint kinase 2): ISO from ClinVar PMID:21876083

Identifier: DOID:9006911
Synonyms: CHTD3; congenital heart defects, multiple types, with cardiac rhythm and conduction disturbances
Parent terms: is a Congenital Heart Defects, Multiple Types
